microRNA set: ARID3A
Species: Homo sapiens
Database: miEAA, NPInter mature

microRNAs (49):
hsa-miR-100-3p hsa-miR-1245a hsa-miR-125a-3p hsa-miR-1273c hsa-miR-128-3p hsa-miR-1324 hsa-miR-141-3p hsa-miR-148a-3p hsa-miR-148b-3p hsa-miR-150-3p hsa-miR-152-3p hsa-miR-186-3p hsa-miR-193b-3p hsa-miR-21-3p hsa-miR-216a-3p hsa-miR-3065-3p hsa-miR-30a-3p hsa-miR-30b-3p hsa-miR-30c-1-3p hsa-miR-30d-3p hsa-miR-30e-3p hsa-miR-3121-3p hsa-miR-3150a-3p hsa-miR-3151-5p hsa-miR-3163
hsa-miR-3166 hsa-miR-3171 hsa-miR-3186-3p hsa-miR-328-3p hsa-miR-330-3p hsa-miR-3681-3p hsa-miR-425-5p hsa-miR-4276 hsa-miR-4282 hsa-miR-4302 hsa-miR-4458 hsa-miR-4500 hsa-miR-491-3p hsa-miR-513a-3p hsa-miR-548d-3p hsa-miR-570-3p hsa-miR-629-3p hsa-miR-659-3p hsa-miR-663b hsa-miR-718 hsa-miR-92a-2-5p hsa-miR-98-5p hsa-miR-99a-3p hsa-miR-99b-3p
